# tRNA pseudouridine(38/39) synthase activity

Organism: Mus musculus
Source: Gene Ontology annotations
Aspect: molecular function
Evidence codes: EXP inferred from experiment; IEA electronic annotation; ISO sequence orthology

Catalysis of the reaction: uridine(38/39) in tRNA = pseudouridine(38/39) in tRNA. Modifies uridine(38) and/or uridine(39) in tRNA.

Genes annotated directly (1):
- Pus3 (pseudouridine synthase 3): enables, EXP PMID:11027153; IEA; ISO

Identifier: GO:0160154
Parent terms: is a tRNA pseudouridine synthase activity
